Organism: Homo sapiens
Source: miEAA, NPInter mature

microRNAs (1):
hsa-miR-16-1-3p

microRNA set: PLEKHN1
